Organism: Homo sapiens
Source: Harmonizome dataset GeneRIF Biological Term Annotations
Set type: biological term
Association: gene-biological term associations from literature-supported statements describing functions of genes
Measurement: association by literature curation

Genes (492):
ABCA3, ABCB1, ABCB11, ABL1, ACADVL, ACE, ACKR1, ACLY, ADA, ADAMTS13, ADCYAP1, ADIPOQ, ADM, ADRB2, AFP, AGA, AGTR1, AHI1, AHSG, AIFM1, AKT1, ALDH2, ALK, ANG, ANGPT2,
ANKK1, APAF1, APC, APOBEC3B, APOBEC3G, APOE, APP, AQP2, AR, ATF5, ATP2B2, ATP7B, ATP8B1, ATXN2, AURKA, AURKB, AVPR1B, B2M, BAX, BCL2, BCL6, BDNF, BID, BIRC5, BMI1,
BPI, BRAF, BRCA1, BRCA2, BSG, C3, C9orf72, CALCA, CAPN3, CARD8, CASP12, CASP8, CAT, CAV1, CBS, CCL18, CCL2, CCL5, CCN1, CCND1, CCNG1, CCR5, CD14, CD24, CD244,
CD274, CD28, CD34, CD38, CD4, CD40, CD48, CD5, CD7, CD96, CDK2, CDK6, CDKN1A, CDKN1C, CDKN2A, CETP, CFHR5, CFLAR, CFTR, CGB3, CHAT, CHEK2, CHI3L1, CHIT1, CHRNA3,
CLCN2, CLCN7, CLOCK, CNTF, COL6A1, COMT, CORT, CR1, CRHR1, CRP, CRTC1, CTLA4, CTNNB1, CTSG, CUL3, CX3CL1, CX3CR1, CXCL10, CXCL12, CXCL8, CXCR1, CXCR2, CXCR4, CYBA, CYP17A1,
CYP21A2, CYP2C19, DAG1, DARS2, DAXX, DBT, DCC, DEFB1, DERL1, DES, DMBT1, DMD, DNM2, DRD2, DRD3, DRD4, EARS2, EDIL3, EFNA4, EGF, EGFR, ELANE, ELAVL4, ENO2, EPAS1,
EPHA2, EPHB6, ERBB2, ERVW-1, ESR2, EWSR1, EXO1, EYS, EZR, F13A1, F13B, F2R, FAS, FASLG, FBN1, FCGR2A, FCGR2B, FCGR3A, FCGR3B, FEN1, FGF23, FGFR1, FKRP, FLG, FLT1,
FOS, FOSB, FOXN3, FOXO3, FOXP1, FOXP3, FSCN1, FSTL1, FUS, GAA, GABRA1, GAS6, GCG, GDAP1, GDF15, GH1, GNAS, GPT, GPX1, GRIK2, GRN, GSTM1, GSTP1, GSTT1, H2AX,
HAVCR2, HBA1, HCN4, HFE, HGF, HIF1A, HLA-B, HLA-DRB1, HLA-G, HMGB1, HNF1A, HR, HSP90B1, HSPA1B, HSPA4, HTR1A, HTT, IBSP, ICAM1, ICOS, IDH1, IDH2, IDO1, IFITM3, IFNG,
IFNL3, IGF1, IGF1R, IGH, IL10, IL12A, IL17A, IL18, IL1B, IL2, IL21, IL2RA, IL3, IL31, IL33, IL4, IL4R, IL6, IL6ST, IL7R, INS, ITGA2, ITGAM, ITGAX, ITGB3,
ITPA, JAK2, JUN, JUNB, JUND, KCNE1, KCNE2, KCNQ1, KCNQ1OT1, KDM5B, KDR, KEAP1, KIR3DL1, KIT, KITLG, KLF6, KRIT1, KRT19, KRT8, LBP, LCN2, LDHA, LEP, LEPQTL1, LGALS3,
LHX3, LOXL1, LPL, LRRK2, LTA, LTBR, LY96, LYVE1, MAML2, MAOA, MAP3K12, MAPT, MASP2, MBL2, MCL1, MDM2, MECP2, MEFV, MEN1, MET, MGMT, MIR106B, MIR21, MIR25, MKI67,
MLH1, MMP1, MMP2, MMP3, MMP9, MOG, MPL, MPV17, MS4A1, MSH2, MT-ND5, MTHFR, MTOR, MUC1, MUC16, MXD3, MYBPC3, MYC, MYD88, MYLK, NAMPT, NCAM1, NDUFS1, NEWENTRY, NFASC,
NFE2L2, NFKB1, NFKBIA, NGB, NHLRC1, NIPA1, NLRP1, NMT1, NOD2, NOS1, NOS2, NOS3, NOTCH3, NPHS2, NPPA, NPPB, NQO1, NR1I2, NR3C1, NTRK1, NUMB, OCIAD1, OCIAD2, OXTR, PADI4,
PARP1, PCA3, PDCD1, PDCD4, PDGFRA, PEX1, PGF, PHF2, PHOX2B, PIK3CA, PINK1, PITX2, PKD1, PLA2G10, PLAU, PLAUR, PLG, PMM2, PNPLA3, POLH, POLR3A, POMC, PON1, PPARG, PPP1R3C,
PRCC, PRKN, PRL, PRNP, PROP1, PRRT2, PRSS1, PSEN1, PSEN2, PTGS2, RAPSN, RASSF1, RB1, RET, RETN, RPGR, RUNX1, S100A8, S100A9, S100B, S100P, SCN1A, SCN3A, SCN5A, SDC4,
SELP, SELPLG, SEMA7A, SERAC1, SERPINA1, SERPINB5, SERPINE1, SETBP1, SFTPB, SGSH, SIRT1, SLAMF1, SLC22A1, SLC2A2, SLC36A1, SLC6A4, SMARCB1, SNCA, SOCS3, SOD1, SOD2, SOX11, SP1, SPARC, SPAST,
SPP1, SRPX, STAT1, STAT3, STMN1, SURF1, TAP1, TAP2, TAPBP, TARDBP, TBX21, TF, TFE3, TGFA, TGFB1, TGFBI, TGFBR2, THAP1, THBS1, THBS4, THPO, TIMP1, TIMP2, TIMP3, TIMP4,
TKTL1, TLR1, TLR10, TLR2, TLR3, TLR4, TLR8, TLR9, TNF, TNFRSF1A, TNFRSF1B, TNFSF10, TNFSF13B, TNNI3, TP53, TP63, TPMT, TRAF4, TREM1, TRIM23, TRIM5, TRPC6, TRPV1, TSHR, TTR,
TUBA1A, UGCG, UNC5C, UTS2, VDR, VEGFA, VIP, VTCN1, WASF1, WASHC5, WT1, XAF1, XBP1, XCR1, XIAP, ZAP70, ZBTB16

Gene set: course
